# PMC10280803-1415-4757-GMB-46-2-e20220358-s2.pdf-117-ENSG00000185238 PRMT3

Organism: Homo sapiens
Source: Enrichr library Rummagene transcription factors
Set type: gene sets mined from supplementary tables of open-access papers
Resource: https://rummagene.com/

Genes (29):
- ANAPC13 (anaphase promoting complex subunit 13)
- BANP (BTG3 associated nuclear protein)
- CCDC137 (coiled-coil domain containing 137)
- CDK5RAP1 (CDK5RAP1 mitochondrial tRNA methylthiotransferase)
- CHST2 (carbohydrate sulfotransferase 2)
- COMMD5 (COMM domain containing 5)
- DIAPH3 (diaphanous related formin 3)
- DNAAF5 (dynein axonemal assembly factor 5)
- DUSP6 (dual specificity phosphatase 6)
- EGFR (epidermal growth factor receptor)
- EN2 (engrailed homeobox 2)
- FANCG (FA complementation group G)
- HACD2 (3-hydroxyacyl-CoA dehydratase 2)
- LAMB1 (laminin subunit beta 1)
- MKI67 (marker of proliferation Ki-67)
- MRM2 (mitochondrial rRNA methyltransferase 2)
- MTG2 (mitochondrial ribosome associated GTPase 2)
- NDUFS6 (NADH:ubiquinone oxidoreductase subunit S6)
- NUDT15 (nudix hydrolase 15)
- PRMT3 (protein arginine methyltransferase 3)
- PSMA3 (proteasome 20S subunit alpha 3)
- RHEB (Ras homolog, mTORC1 binding)
- RIMKLB (ribosomal modification protein rimK like family member B)
- RNMT (RNA guanine-7 methyltransferase)
- SNIP1 (Smad nuclear interacting protein 1)
- SORCS2 (sortilin related VPS10 domain containing receptor 2)
- TBX18 (T-box transcription factor 18)
- TTI1 (TELO2 interacting protein 1)
- ZPLD1 (zona pellucida like domain containing 1)

Study: PMC10280803
